Organism: Homo sapiens
Source: Enrichr library Virus-Host PPI P-HIPSTer 2020
Set type: human proteins that interact, or are predicted to interact, with a virus or viral protein
Resource: http://phipster.org/

Genes (19):
- APP (amyloid beta precursor protein)
- ATM (ATM serine/threonine kinase)
- CDK2 (cyclin dependent kinase 2)
- CSNK2A1 (casein kinase 2 alpha 1)
- GRB2 (growth factor receptor bound protein 2)
- GSK3B (glycogen synthase kinase 3 beta)
- RB1 (RB transcriptional corepressor 1)
- RBL1 (RB transcriptional corepressor like 1)
- RBL2 (RB transcriptional corepressor like 2)
- SFN (stratifin)
- SRC (SRC proto-oncogene, non-receptor tyrosine kinase)
- STAT1 (signal transducer and activator of transcription 1)
- STAT3 (signal transducer and activator of transcription 3)
- YWHAB (tyrosine 3-monooxygenase/tryptophan 5-monooxygenase activation protein beta)
- YWHAE (tyrosine 3-monooxygenase/tryptophan 5-monooxygenase activation protein epsilon)
- YWHAG (tyrosine 3-monooxygenase/tryptophan 5-monooxygenase activation protein gamma)
- YWHAH (tyrosine 3-monooxygenase/tryptophan 5-monooxygenase activation protein eta)
- YWHAQ (tyrosine 3-monooxygenase/tryptophan 5-monooxygenase activation protein theta)
- YWHAZ (tyrosine 3-monooxygenase/tryptophan 5-monooxygenase activation protein zeta)

Gene set: Marburg virus - Musoke, Kenya, 1980 VP30 (gene: VP30)
